phosphatidylinositol-3,4-bisphosphate 4-phosphatase activity (GO:0016316)
Mus musculus, miEAA, GO Annotations indirect mature

microRNAs (1):
- mmu-miR-362-5p
